GO term: guanidinobutyrase activity
Species: Sus scrofa
Database: Gene Ontology annotations
Description: Catalysis of the reaction: 4-guanidinobutanoate + H2O = 4-aminobutanoate + urea.
Identifier: GO:0047971
Parent terms: is a hydrolase activity, acting on carbon-nitrogen (but not peptide) bonds, in linear amidines
Aspect: molecular function
Evidence codes: IEA electronic annotation

Genes annotated directly (1):
- AGMAT (agmatinase (putative)): enables, IEA
